Organism: Mus musculus
Source: miEAA, miRWalk Diseases mature

microRNAs (12):
mmu-miR-125b-5p, mmu-miR-204-5p, mmu-miR-200a-3p, mmu-miR-124-3p, mmu-miR-181b-5p, mmu-miR-194-5p, mmu-let-7c-5p, mmu-miR-429-3p, mmu-miR-195a-5p, mmu-miR-221-3p, mmu-miR-141-3p, mmu-miR-200b-3p

microRNA set: Carcinoma
